Organism: Homo sapiens
Source: Harmonizome dataset DISEASES Text-mining Gene-Disease Association Evidence Scores 2025 (part 2 of 2)
Set type: disease
Association: gene-disease associations from automated text-mining of biomedical literature
Measurement: association by text-mining

Genes, continued:
GNRH1, ASF1A, ACE2, CKS1B, ACTN1, PTBP2, UCHL5, CLEC10A, SERPINA3, GPR17, MAP3K21, ACE, STARD13, TRAF7, NOP53, TUBA1C, ANKDD1A, MAP2K6, ALPL, GNG4, TAX1BP3, HMGA1, RRAGB, CTH, TLR1,
GMPS, FKBP5, ELOB, MUS81, SRSF5, RARS1, RRAD, PAPOLA, HOPX, OS9, SMAD9, FUNDC1, UGCG, MCOLN2, RALGDS, PPP2R1A, HOXD13, GPRC5A, SERPINB2, REV3L, EFEMP2, RPS3, GNA13, BAG4, FGFRL1,
CHTOP, NANOGP8, IREB2, PCIF1, DYRK3, KAT7, CRYZ, RPSA, SEMA4F, TRIM8, MECOM, ADAMTS4, COX4I2, AHNAK, CEP85L, ITGB6, ORAI2, PPARGC1B, PPP1CA, RUBCN, SDC2, MYLK, ELAVL2, ARHGAP5, CREBRF,
C1QA, CAPN2, OBSCN, PPP1R12A, MYL9, MTR, SSRP1, NSUN3, CMTM3, WNT2B, PLXNB1, SLC38A3, CHAF1A, EIF3E, USP18, CCL13, AQP9, LIMK2, FLOT2, IL9, STK24, FANCI, HERC3, CEMIP, SMC4,
KLRC3, BRMS1, MRTFA, MAP3K8, EME1, SSX2, MMP28, RBM4, S1PR5, MCOLN1, NPRL2, ZMYM1, PCSK1, NPLOC4, CALCOCO2, PRKD3, KIF15, KMT5B, KLHDC8A, NTN4, STAG1, CPSF7, PDIA4, TERF2IP, KIF3A,
LRIG2, PIAS4, SH3GL2, IFITM3, NFATC3, TRMT112, OGT, HOXB5, GABRA3, TRIM33, ZC3H12A, KLF8, RFX1, ACVR2A, HCAR1, FZD3, PYGL, ATG4A, PRKAA1, ZDHHC9, PRMT3, LRRC8A, SLC2A5, PIR, GOLPH3L,
KRT7, NR0B1, ACSL1, CNR1, ITGA11, COL6A2, IL10RA, TINF2, GPC2, HES6, PDS5B, TP53I11, CAPZA2, PTGS1, TNFRSF11B, GIPC1, RPA3, PNKP, WNK1, PLEC, HPGDS, LHX2, SULF1, B4GALT1, ETV2,
TBX3, RIDA, PTPN13, CTSK, LONP1, PRDX3, PRDM2, MBNL3, PRPS1L1, PHF5A, LTBP1, KAT6B, SATB2, TAGLN, RAB6C, PLOD3, RAD54L, PSEN2, PLXNA4, C1S, RAD51B, CSF3R, RUVBL1, SOX13, KLRF1,
RAPGEF3, NEIL1, CLIC4, EIF5A, ME1, CREB3L4, RPS27A, TBCE, NCOA1, MICA, PLK5, RBM3, ELF4, TUT4, FXR2, GFRA1, USP2, MDH2, ADIPOQ, RPS15A, RBM10, RAB4A, GAST, ALPI, FAT3,
LPAR2, RPS6KA5, IFITM1, NUAK1, LPIN1, CCT2, UCP2, SLC38A2, ZMYND11, PARVA, ANKRD52, PGK2, CCNF, GRK2, LALBA, MYBPH, TNFRSF10D, GYPC, SOCS7, CNTN6, HOXB8, IL6ST, DNM3, GCG, DLX5,
SPRED1, RPS27, HTATIP2, PTBP3, VASH2, DLAT, TPT1, CLDN11, PARD3, NDUFA13, IMPDH1, STK4, SDCBP2, PARVB, PAXIP1, AICDA, SYNM, PYCARD, SESN1, HRG, UBE2N, COL11A1, RBM11, ARHGAP1, GDF1,
APOBEC3G, ABI1, ATG9A, GNL3, BCL10, ZHX2, CD177, ZBTB33, ELK4, BHLHE41, FKBP4, ASXL1, TNFRSF21, SIGMAR1, HLA-DMA, GRIN2B, ELMO1, LY6K, RALB, RTN4, MLLT1, ECM1, PDLIM1, PAICS, ALPG,
MARCO, SERPINA5, ALDH1L2, NXF1, LPP, WNT10B, CD53, TAF1, GPT2, RANBP2, HSPA6, OPTN, WDR4, CMTM4, ICAM2, PLXNB2, MED12, TRIM11, XDH, MBNL2, CKAP4, TFR2, HOXA6, CTSG, IFI16,
CENPU, FGL1, SPDL1, SHOX2, CLPP, LPAR3, TRIM21, BCL11B, YWHAB, USP17L2, PUM2, SDF4, ADK, CELF2, PA2G4, GGPS1, HSPB8, RCC2, WNT5B, TNS1, ASIC2, DAG1, CLEC4G, CTNNBIP1, INSIG1,
HOXC8, GDF2, MYCBP2, EGR3, GAB1, SMARCE1, C1R, BCHE, PYCR1, MBD2, ACTL6A, CPT2, CDC27, NPIPA1, SERPINF1, PTGER3, PPP6C, CCL15, USP48, FMOD, WWP1, PIP4K2A, C5AR1, MAFB, TBR1,
IFNGR2, LRRC32, ARHGEF6, MYO10, KYNU, NLRC5, BAIAP2, SET, NKIRAS2, DDX6, LCP2, DIO3, APOBEC1, PHOX2B, ALDH3A1, FHL2, MT1G, DNAJA1, ARF3, POU2F1, SLC25A1, BCL9, ISL1, MS4A1, HPX,
AGR2, USP37, TUSC2, CXCL6, IRAK4, IFIT3, RAN, ETNPPL, DUSP10, TRPC4, AGTR1, ARF4, KCNA1, BCL2L10, HOXD8, PSMB10, BMP2K, TRIM14, USP26, PAPOLB, AHNAK2, GLRX, SLC44A4, MAGEA4, ADAMTS3,
NDRG3, UNG, SAG, PAPOLG, TRIM6-TRIM34, NIPBL, NDFIP1, DCUN1D1, LYPD1, LPAR6, GIT1, PRKAA2, CACNA1H, RAET1E, PIM3, DIAPH1, NOS1, SORT1, ANGPT4, PTPN22, DDX39B, SRGAP2, ERBIN, TUBA1B, MAD2L2,
TMSB4X, PKLR, S100A1, NEIL3, TMSB10, TXNDC9, IMMT, TLR5, PAWR, BPTF, HOXB4, TPTE, ATP23, GSDMC, ILF2, ITSN1, CCAR2, MXD3, GNB1L, BCL11A, MEGF10, LHPP, PPAT, CKS2, ZWINT,
ANK2, PIKFYVE, AGTR2, PCK1, ICAM3, GPER1, PUM1, ANXA3, DYRK4, CLEC14A, CLEC5A, SEMA5A, DOCK4, MPRIP, CTSC, CERS6, STC2, HEXIM1, RAB14, GRB7, F10, MAP2K5, TAB1, VGF, DNA2,
SMYD2, TRPM3, IL10RB, NLRP1, NPY, CAPG, LAPTM5, NAA30, SRGAP3, ZPR1, HOXA4, ST6GAL1, SYN2, RPA1, BAG2, PF4V1, GPD1, SDC3, UBE2M, PTX3, SAT1, CAPN1, SEPTIN7, SLC23A2, MTA2,
VAMP3, STAU1, TALDO1, FOXD1, ZMYND8, APOBEC3A, PDE4A, IGSF8, ONECUT2, TRIB2, NRF1, SBSN, SLC2A2, SLC38A9, LIG1, SLC27A2, MYL2, TCL1A, FAM107A, PCNT, MRAS, SSTR1, ACTG1, RFXAP, MPC1,
EPHA10, PCDHGA11, B3GNT5, RNF41, ELFN2, IDH3B, CSMD1, VPS18, DHX58, TNFRSF13C, SLC9A9, GFM1, CALD1, RXRA, SHPK, MEF2D, GZMH, HUS1, SYNGAP1, NFKBIB, RNF135, SRPX2, PAK2, PDE1C, LAMA2,
C3AR1, HYOU1, ASCL2, NAIP, NOB1, CYP27A1, APOC1, RAP1A, RHAG, PDE5A, TRPM4, PLXNA2, ZDHHC5, BDKRB2, ERCC3, HOXD4, ABCA3, SNAP23, FREM2, PLA2G2A, PYGB, ACAT1, POLD3, HIVEP2, HOXD3,
RRAS2, TPM4, DPYD, CPEB2, NPC2, TNFRSF25, TCL1B, NR0B2, SAA1, ACSBG1, EPHA8, PIN1, RNASEL, GJB2, CLTA, PNPLA2, IKBIP, FBL, NMI, GRIA4, AVIL, ASAP1, FMNL1, VSNL1, NCOA2,
CERS1, BRD1, TTBK2, GDPD1, LPAR4, IDH3G, PRDM16, CNOT6L, CSNK1D, CYP2C9, CYP1A2, TMPO, CARD11, EFS, S100A8, PANX1, CALCR, TECR, CTSZ, CCKBR, ST13, FAAH, ERG, LPAR5, DDX1,
LIPT1, AFAP1, IER3, SUV39H2, VIP, S1PR4, LPCAT1, SYNCRIP, SUPT16H, CTNNA1, EBF1, NUMA1, VLDLR, SPEN, MDFIC, CDH4, PRUNE2, RANGAP1, GLYATL1, ARL4C, SEMA3G, HMGB2, LOXL3, UPP1, KSR1,
MFSD2A, DEPDC1, DUSP2, NFKBIE, BCAS1, GJB1, ISG20, ITPR2, PCDH7, RCHY1, ESCO2, GDPD3, BTN2A1, MAGEA12, PER3, ARHGEF11, EPOR, NBN, IFI30, KDM8, FBXL3, MYO1B, EPS8, HPCAL1, NUAK2,
FMNL2, PCDH11X, PDCD6, BMP6, ZFP36L1, CXXC5, MBD4, PPME1, CCL16, RAPGEF4, RHOJ, PJA1, SNRPA, TIAL1, LHFPL3, MMP24, HERPUD1, SOX12, ENPP1, DNM1, DAP3, FKBP8, BRD7, SPDEF, TLK2,
RSPO3, CAVIN3, CERS2, CLK4, RBM39, KIF2A, ATXN1, RRAGA, TOP3A, RARG, KIR3DL1, CDO1, CRMP1, RPL19, RHOT1, NPTX2, NKG7, USP36, TDP1, DMD, LGALS3BP, DNASE1, SLC2A14, TMEM97, STMN2,
LY96, ADAMTS5, RPS14, GJB6, PEG10, CTNND2, FGF19, TIMELESS, SPAG4, DCAF1, CHFR, BDH1, RUVBL2, PCGF1, RPS5, CASP5, UMPS, ARHGDIB, ASH2L, CNTLN, PLCG2, ZFX, LNX1, MRE11, GFER,
CAMK2B, TRMT10C, TNFAIP6, RBM5, THPO, RGS4, SHARPIN, TRIM29, CDK13, GSX2, DACH1, ATG2B, ZBTB7A, LIMS1, NAE1, POFUT1, ARHGEF26, EPHX2, SLC13A5, AK4, USP39, EPB41, MIIP, MC1R, NKAP,
TIA1, PNP, SMYD3, DBI, SPN, PRKAB1, ARPC1B, IL16, RECQL, ATF2, UBE2F, BGLAP, RAB10, ST3GAL1, MCF2, CCNC, IRX3, MYT1, ACSL5, MYO5A, PFN3, LRP8, MYH11, XRN1, USP10,
HMGCS2, CDK14, RAB13, NELFCD, CPEB3, CALB1, DRD3, SPAG9, ISCU, TAB2, NNAT, KIR2DL3, REEP5, GLUD2, RBM14, RAD23B, PLEKHG5, COL4A3, PLVAP, POLD2, HSH2D, PPT1, EIF6, SPOCD1, EP400,
PTPRA, PTPRN2, HAGH, DLX1, CDH15, EIF3J, LPL, MBTPS1, DTX1, CREB3L1, ADAM15, RETNLB, SNCAIP, PHF8, FGF11, PARP4, ATP1A1, WWC1, REN, TIRAP, TRMT61B, PARP3, NTHL1, RGS5, KPNA1,
PITX2, SLAMF6, RECQL4, MUC17, HEPACAM, HOXB9, EN2, ATP1A4, LARP1, CCT7, SHC2, PPP1CB, DLX6, PTHLH, MX2, NT5C2, PAK6, TRIM27, NOD1, CUL4B, ACTL8, RTKN, SKA1, LAPTM4B, SSBP1,
KDM7A, ESAM, RRM2B, GYS1, DBF4, MEF2A, MUC5B, UGT1A6, ABCB6, OXCT1, RYBP, CXCL17, FERMT2, GRB14, FLCN, OXT, EIF5, TCF7L1, HNRNPLL, ASIC1, ELOC, GSDMB, DCP2, PROCR, LRPAP1,
STRN, FAT2, MT2A, PADI4, EYA2, ST14, USP6, EIF3D, POLM, ZDHHC15, CBX1, CHAF1B, ACVR1C, SIX3, PIM2, CLTCL1, AQP3, CNTN2, BMP5, PDLIM5, VPS4B, RNF20, VDAC3, LLGL1, DGKI,
TNFSF15, MTF2, MGP, RIPK2, ADGRL3, P2RY13, AGO4, USP30, CCNH, BDP1, PCK2, ELOVL6, PDE4D, SUCLG2, ENTPD2, CCL24, FEZF1, ATP1A3, DPF3, RBM14-RBM4, CCL14, ROBO2, VRK1, GINS2, FANCC,
NLRC4, DENR, CEND1, AFF3, TSPYL5, CUEDC2, RFX4, SAMHD1, ASH1L, CACNA1G, NAP1L1, RAB25, WNK2, BTN1A1, SLC17A7, KLHL9, IPO7, LOXL4, MAP3K4, TENM3, CSE1L, SRI, SLC45A3, MYOCD, EPB41L5,
PDE8A, FBXO5, LMO1, TRIM67, PCDH10, AQP8, HAMP, APOD, IKZF2, ACVRL1, PDE7B, KLK1, DEPDC5, GFI1B, POLE2, PFN4, FUT8, POT1, NOVA2, NDST1, TRIM32, ZIC2, TPTEP2-CSNK1E, SAMSN1, BCORL1,
CITED2, PRRX2, THEM4, EN1, RNF138, S100A9, TPM2, FCGBP, LRRC8B, ARNT2, TRIM71, RNF139, LRG1, CCL26, PIP4K2C, DGAT2, SETD1B, NRXN1, ESRRG, MYT1L, AKAP1, SEMA3D, ASIC3, PIP5K1A, OGA,
MAPKAPK3, ATIC, MAP4K1, LGR4, GSTM1, SMUG1, IFIT2, STAM, PTP4A3, LAMA1, FANCM, HSPD1, GMFB, PCLO, NFKBIZ, SLCO1A2, SP100, RANBP17, MTHFD1L, GRHL2, STK17A, PLCB1, AMER1, LIAS, RNF123,
PROM2, SOCS4, INCENP, PLIN1, ADAMTS9, SERPINB9, BASP1, PHLDA1, CYP2B6, NOD2, POLA1, BDKRB1, VGLL4, TEAD3, MAP3K13, ALDH2, GRIK5, DDX56, CTDSP2, UGT1A4, MLLT10, ZDHHC3, THRB, CDC5L, YKT6,
HPGD, NUCB1, GPR132, DPY30, RPS6KA6, TUB, GAN, TUBA4A, DUOX2, CSNK2B, MMP23B, CALCRL, DACT1, WDHD1, SPTLC3, CD300A, ZNRF3, JMY, HYAL2, TM4SF1, MARCHF9, CDC34, LYZ, NFATC4, GTSE1,
HP, VAPA, DAZAP1, ZNF395, RAMP2, PALLD, EIF4H, TNFRSF11A, RAB8A, CSTF2, CELF1, ZCCHC8, ZDHHC18, OAS2, PIM1, AKR1B10, RND1, CDC14B, EMCN, MINK1, NFIL3, IL1RN, SCD5, ADSS2, RIN1,
ARL13B, SLC22A5, ANXA4, GFPT1, SH3BGRL3, ABCE1, EIF5AL1, NAV3, SENP3, NFASC, CYP2D6, ASAH2, NR4A3, MSX1, FRK, NPTX1, MAGED1, VAMP7, KRT20, C4A, UGT1A1, PLAGL1, KLF10, CAPRIN1, C6orf47,
TRIM6, ATAD2B, DRD5, KCNF1, CYP46A1, DNAJB8, SAE1, TOPORS, GRIN2A, ZDHHC4, SACK1D, NR1H4, CSTB, SERPINF2, NCF2, TLE3, PGRMC1, SMARCC2, B4GALNT1, NDE1, SRSF11, TBX1, TGFB1I1, EDN3, SHKBP1,
WASF3, CYP2E1, ZBTB20, WNT16, H2AZ2, UGDH, CTDSP1, GNRHR, SEMA6D, FKBP1B, KIF7, SLC1A4, CCAR1, PATJ, MOB1A, DOCK2, WDR1, UBE2D3, TRPM2, ACTR3, ARRDC1, XCL2, CDH10, RREB1, HSF1,
PTGDS, CDK18, SSTR5, CD164, XRN2, PRKAR1A, HSPE1, FLI1, HES3, MNT, RAB42, CSDE1, DYNC1I1, ALKBH8, ECE1, ADAM28, SP7, WIPI1, METAP2, TRIM7, CNBP, CCNK, COL2A1, IKZF3, HAS1,
UGT1A7, LRRC8D, LAMTOR3, PLEKHF1, RPL8, HOOK3, PKN3, FSBP, CCN5, SGPL1, ERCC4, CYP27B1, SHTN1, AMBP, PIWIL2, GOLM1, DOHH, EIF3A, CBR1, PGM1, G6PC3, ATOH8, DDT, GPR161, MAGI3,
ALDOB, FOXN3, RAD54B, ACD, SAXO6, NR2C2, COLEC10, ASIC4, C1QC, NRARP, LAYN, USH2A, NR2F6, FBLN1, GYPA, UGT1A8, TSPAN4, TUBA1A, ZDHHC22, CAV2, DHX37, ZFP36L2, HMGN5, LIMA1, PCOLCE,
RPS15, GGT1, PTPRG, SLPI, TBL1XR1, TNIK, RSU1, ERC1, CCT5, CDH6, NEXN, AGK, IL1R2, CNTN1, LAMA5, RCAN1, DSP, CERK, AQP5, ESRP2, NOX5, FOXF2, PSMD3, ZBTB4, RRAGD,
MEX3B, SEMA4A, PORCN, PYGM, ABCA2, DLD, CAPNS1, DEPDC1B, TUBB2B, ATP5IF1, RIOX2, BICRA, ALDH1B1, TMBIM6, RFC4, ALDH18A1, TRAF5, MAGOHB, GNG12, FERMT1, PSIP1, MAP1LC3C, NPAS3, PIAS2, FST,
CCT8, DBN1, BTN3A3, SRPK2, TJP3, DSG2, CXXC1, CISD1, FOXP4, AMIGO1, MOV10, ZIC4, ZIC5, CHMP4C, TSPAN17, UBTF, ADGRF5, SESN3, SH3GL3, HYAL1, CRACD, NR5A2, HLA-DRB1, SLC15A2, MCM3AP,
FBXL14, IFT88, UGT1A10, TFF1, PFN2, WDR48, REV1, PCGF2, PPP1R1B, GNAI1, ADGRB2, MS4A2, DRD4, PLXNC1, LAMTOR1, BEND2, CNR2, SLITRK6, CCL3L1, GRIK2, TRPV3, RSPO2, RYR1, SLC1A1, HOXC11,
SKIL, FANCG, MYL12B, C5AR2, WIPI2, PTPRU, MPDZ, CSTA, ME2, PUS1, ANKH, LEPR, SRSF4, ATG2A, KCNA5, SERPINB3, IBSP, ALDH3B1, CD1B, RPS9, BLCAP, RTN1, ACADM, CHD3, ETFA,
PLIN3, TRPS1, FOXD2, SLC7A1, UBA3, MAMLD1, FRAT1, CCL23, MEST, RNF7, PLAG1, TUBB6, HIP1R, GBX2, SRCIN1, PCED1B, KRT17, SPTLC1, MAP3K3, FBXL2, ELF5, ELAVL4, SKA3, NLGN1, EPHA6,
PTPN9, SNAI3, KLKB1, ARHGEF16, CLIP1, PSMD14, IGLL5, NTF4, IRX1, PITX1, IFI27, DTYMK, ACACB, C1QBP, EMX2, GP2, IRX2, ALDH1A2, HOXC9, SGO1, PLPP3, VTI1A, MIEF2, IGSF11, MAP3K9,
RBM38, KDM5D, SLC44A1, RPL34, TAF1L, EHMT1, CCL27, CYP2C19, ASPH, COL8A1, HOMER1, INHBA, RAB6A, MCTS1, SRRM4, JMJD1C, SLIT1, ST8SIA5, DPYSL3, CDK19, S100A2, INA, ALKBH4, DDX46, ABCB4,
C1QB, RXFP1, HAAO, LAMB3, MARK1, HLA-DQA2, ZDHHC23, ZKSCAN1, NEFH, SIX4, PVRIG, FXYD6-FXYD2, PCSK5, CDCA5, ARHGAP26, PLXNB3, KMT2B, CENPC, RBM47, RPL26, RIOX1, ZNF750, SNCG, SERPINA6, COPB2,
TSHR, ST3GAL5, CNTN5, SV2A, MST1, SBK2, CLK3, EPS15, NRG3, IL11RA, RTCB, BCL2L14, FADS2, UBB, AHSG, NRG2, GNAO1, MATK, CDX1, HRNR, OPRM1, NID2, KLK10, SRCAP, ESCO1,
BRPF1, MADD, LRRC8E, ZDHHC16, TSPAN1, CFH, FBXO11, NOX3, ST8SIA4, CMBL, ZC3HAV1, ALOXE3, EDN2, TRPM1, ANGPTL2, RAB2A, TUBB4B, TRAP1, BCL9L, CDC42BPA, GTF2I, DUSP7, SEMA4C, POGLUT3, CALU,
EIF3I, KANSL2, IFI6, F2, TUBA3D, NEK9, PIK3R6, B3GNT3, STRADA, TMEM71, PDIA5, ECPAS, CYFIP2, ZFHX3, AEBP2, METRN, S100A16, RARRES2, SLC16A8, DNER, TTI1, RORC, PPP2R1B, SLC7A8, CYP17A1,
SMARCD1, UIMC1, PSME3, DLGAP1, SLC4A4, GADD45G, GPKOW, CTF1, KEL, ANKRD1, NEFM, DHX33, UCK2, LRRC8C, PRG4, FZR1, SNRPD3, NEIL2, RGCC, OTUD7B, B4GALT3, SLC7A7, PRDX6, ZDHHC19, TBX5,
MAGI2, NR1D2, MATN3, GRM5, CSNK2A1, ADAT2, TLK1, USP25, ENAH, NHP2, RPS18, CDYL, TWF1, CACNA1C, GJA3, ABCC10, ACSS3, KLF3, TRIM26, ATAD3A, STK33, TRIM16, ARID4B, SAPCD2, BTBD1,
HNRNPR, PMEPA1, GTF3A, KIF18B, CD1E, SEMA6B, POR, RETREG1, HAND2, ADGRV1, SLC15A1, HEATR3, TLE1, TLE4, CYP4F3, TRIM31, CHIC2, DOCK3, TRIM66, CP, POU2F3, TUT7, SLC25A37, DSE, ALKBH7,
HBB, FIP1L1, TFPI, OPALIN, CSF2RA, PSMA1, CENPN, PODNL1, GMFG, FBLN2, TES, NCF1, RAB1A, SLC5A8, USP47, MAPK6, GPR18, TUBB4A, IRAK3, POLA2, RASD1, OTUD1, CDCA3, FBXO45, CTNNA3,
SPTLC2, TAOK1, DAP, SF3B1, MAGOH, CPA4, UBE2D1, MAFG, DGKB, ZDHHC1, CD1A, ZRSR2, SMOC1, GPM6B, GPR34, NEK6, MAP4K3, BTN3A2, ZDHHC12, HCFC1, KMT5C, PCF11, DDX39A, PADI2, MMP19,
KHDRBS2, GPC4, HBP1, ATXN3, POU5F1B, WNT10A, FERMT3, ADAMTS8, NCAPH, PRPF19, CPSF1, ZBTB46, RAB11FIP1, BEND3, KBTBD7, B4GALT2, MARVELD1, FOXJ3, TRA2B, GGCT, MAG, MYH10, TFF3, LSS, SLC39A6,
FBLN7, PGAM5, CCR9, MMRN2, DDX21, CAMP, ZDHHC17, PTPRF, CEACAM6, MB, UNC5A, ELP3, ANP32A, BRD9, G6PC2, DCHS1, NRXN2, SLC43A2, IRS4, ADGRE3, MIP, SAA2, AHCYL1, TMEFF2, IFI44,
SYN3, GNG5, SENP6, NMBR, EYA1, CABIN1, ATP1B2, USP29, GPR68, ITGB7, CKAP2, RPL3, EIF4E2, NDUFB8, AVP, MAD1L1, ARF5, IQGAP3, NDEL1, ERP29, ABCA13, ENPEP, FGF21, SF3A1, IQGAP2,
DOCK7, PREX2, STT3A, BRD8, CELSR1, RPL32, FANCF, LIN9, NLGN2, CCL25, RAB2B, COXFA4L2, FBXO22, INPP4A, RABGEF1, HMBOX1, ARHGAP11A, PITPNM3, TRIM37, SF3B2, UTY, TPD52L2, TRIM5, NFYB, UBE2D2,
VIPR1, CDK5R1, MATR3, HSPB6, STX1A, TWNK, TENT2, ITGA10, DUSP26, TLR6, FRMD6, SEPTIN4, SEPTIN2, COL12A1, LDHC, AKIP1, RPS25, UCHL3, API5, CHD8, KRT75, BACH2, NOL4, PDLIM4, SORL1,
TXNRD2, ATP6V1G1, F8, CYBA, FAF1, RNF31, ROMO1, RPL27A, ZNF207, SUMO4, CMKLR1, TG, EXT1, UHRF2, SGPP2, DTL, SIVA1, PICALM, TGIF1, H1-5, RASGRP3, NKD2, AFMID, COX17, LCOR,
PPFIA1, USP20, PTMA, FHOD1, AKR1B1, HM13, FAM20C, RAB21, LFNG, ADORA2B, AANAT, RHOH, POLQ, TNFAIP8, TNFAIP2, ARHGEF3, NADK, MAP3K14, DISC1, SLC7A3, SLC8A1, SLC27A1, CCNT2, TOX2, RAB3D,
MTFR2, ZNF703, TSPAN31, CXXC4, KLF12, ASPHD2, KLK2, ADAMDEC1, G0S2, AGO3, MCOLN3, PHYHIPL, TAB3, PRKCQ, MOBP, PARN, ATF1, ASPN, RPL14, ARSL, METTL8, SH3KBP1, BRIP1, ENTPD5, CNN1,
CLIP3, PLAAT4, ATP7B, SRRM1, EIF4E3, MAGEC1, NME2, PARP9, UQCRC2, NCSTN, C1QTNF1, ITGA8, PDXP, GCH1, RND2, FBXO32, MTO1, DYNC2H1, SIK1, ALDH4A1, SLX4, SYNJ2, GCK, RPS2, SEMA4B,
ADGRL2, FER, ACSL6, KISS1, GRM4, KLF11, RTL1, GTF2B, GPC5, GPR65, ULK3, STMN3, PIMREG, USP12, CTC1, UGT8, LGR6, LCMT1, CKB, ADGRG6, KARS1, H1-4, ATP5MC3, TCEA3, TAX1BP1,
SHCBP1, NAA10, BCAR3, SKA2, SCAF11, XAGE3, RASL10A, ADD2, ZNF423, TASP1, MSTN, ADCYAP1, PDE4DIP, PRLR, TSC22D1, USF2, PDLIM7, RBMS1, LTB, SLC6A14, BTNL9, NTSR2, PRPS2, HMGN1, C9orf72,
ARHGEF12, PSMC2, SF3B3, CRABP1, SLC39A14, CASZ1, ADPGK, NLGN4X, SPTBN1, AOX1, NPRL3, VTA1, NDP, SNAP91, PPA1, PIDD1, ENTPD3, MYLIP, CMPK1, MICU1, PRKCG, IFNL1, MSH5, FBN1, PPRC1,
CDK10, A1BG, KCNB1, PSMB5, PDP2, CHST15, RASGRP1, MAGEE1, TCEA1, ZKSCAN7, FAM120A, MT1X, ASCL4, SPINT2, ADAMTSL4, PTPRN, CKLF, NFS1, RHOU, FOXJ1, TNFSF13, NR1H3, IFITM2, SSX1, PVALB,
MEX3D, SOAT2, FIMP1, HLA-DQB1, EPB41L3, PDE7A, CASD1, OTC, ERAP1, GHRH, RBP1, RNF4, FGFBP1, PSMB2, PEAK1, MAPK15, LIN52, SPOPL, SSX2B, BABAM2, PENK, RFC5, BAG5, WRAP53, RPS3A,
RPLP1, ST8SIA3, PRDM6, ACBD3, MCRS1, SLC39A10, SLC23A1, TNPO1, ZNF304, TRIM2, RASSF8, EDEM1, EHD2, USP46, ECRG4, SYT4, PTPN23, KCNJ11, ACTR2, RAB23, MVD, PRR11, WDCP, UBA6, INF2,
GGH, SLC22A3, EIF4G3, CA7, NEU2, RPLP2, YOD1, FKBP1C, EMX1, ACOX1, TTYH3, SPON2, TRUB1, RPL36, CISD2, POU2F2, BANP, NACC1, RPS24, PURA, JAM2, RPP25, PELP1, CA1, CCT4,
PKP3, RPS19, ENTPD8, ATP1A2, F7, FBLN5, HOMER2, PPP2R5A, OAS3, SUB1, HOXA1, MGAT5B, KCNH5, RNF103-CHMP3, ST3GAL6, NMB, SLC16A14, NFE2L3, SNRPG, PSME2, HOXC13, ANP32E, COXFA4, ALOX12, LIPA,
PDS5A, WAPL, YWHAQ, DPYSL4, RPL22L1, FBXW11, MXRA5, HLA-DOA, CYP24A1, NRIP1, KIR3DL2, DLG5, CACYBP, CTPS1, OFD1, MPST, NOP10, TAGLN3, SLC28A1, FXYD5, FOCAD, PCGF6, BACE2, ZNF77, RGS2,
TNXB, ACVR2B, USP32, CLDN2, TAP1, LSAMP, MLXIPL, TROAP, ASCC3, CACNA1E, PSMC6, RAET1L, CKMT1B, PHF6, DRD1, YRDC, IPO8, ATP2A3, LIMD1, PCDH8, MYOM2, ST3GAL2, H4C2, HLA-DMB, ADIPOR1,
GLIS3, HOXC12, NT5DC2, CHN1, NRTN, FBXO16, ARPP19, GP6, CBFB, CENPS, CASTOR1, CALM2, RALBP1, TRIM56, EHF, CEBPG, GREM2, VAMP2, NSMCE2, OPA1, CITED1, NGB, RAMP3, NMNAT1, ACOD1,
CHMP3, CDCA7, CEBPZ, ONECUT3, UQCRB, GLIS1, SPNS2, CAMK1D, HAS3, PSENEN, NETO2, MAPRE3, MVK, ZMAT3, SNRPE, TRIP12, PCSK7, NPAS2, THSD4, RASSF5, SNAP29, ROBO3, PUF60, RNF144A, BNC2,
ADCY3, TBC1D15, RGS19, CMTM1, FXYD6, RUMY1, DDC, MCUB, CTSE, PDP1, NR6A1, HSPBP1, HEATR5B, BAMBI, PLA2G10, VSTM2A, RGMA, MARCHF5, USP19, RAB5C, MIEF1, VPS25, HHAT, TFDP2, DGKG,
TNIP2, IRAK2, GJA4, KLF15, PI4KB, HLTF, BAG6, KMO, BCKDK, EPN2, CELSR3, CKAP2L, UCP1, SPOCK2, ACTA1, TSPAN7, NUCKS1, FOXF1, RAP1GAP, VANGL2, TNFRSF13B, DPF2, FOXK2, UBE2E3, APOBEC3C,
RPL37A, PPP1R14A, MXD1, TRIM47, PIWIL3, DUSP3, ACTC1, CDK16, RPL30, DEFB1, DUSP9, H2AB1, COPS3, PCDH17, CST7, EIF3F, HADHB, CPNE3, MTBP, ZIC3, SLC35A2, RAB5B, SEL1L, MKRN1, MAGEA2B,
CENPK, CTHRC1, FAIM2, PHF1, HOXD1, MAP4K2, CYGB, MFAP5, ADHFE1, SMN1, HMCN1, CNOT6, GPR35, IDI1, ALOX15B, KIF1B, AKAP9, ST6GALNAC1, RAB4A-AS1, PDX1, SALL3, TCEAL1, PERP, CLEC11A, PON2,
ZRANB2, H1-2, RSRC1, ARHGAP24, KCNK9, EYA3, CHGB, NOL3, SRXN1, SLC5A1, RPS16, CUL7, RPL15, DTX3, STK38, KIF22, TCAF2, E4F1, SLC6A3, BOP1, GAS7, CHMP6, MOB4, CREM, RARRES1,
POFUT2, SNX5, ADGRL1, CTSA, SERPINI1, CDH12, MAP3K10, NUP214, PAOX, PADI3, GNB1, OTX1, CACNA1D, CKM, LMX1A, RCOR2, PARL, CHRDL1, GRM8, MTHFD2L, RXRG, DERL3, MOAP1, EHD3, PPP1R9B,
SLC29A2, CAMK2D, MPZL2, RORB, ZNF281, SLFN13, PPP1CC, GATA5, CDC42EP3, CREB3L2, ITGBL1, ALAS1, MCPH1, PTP4A1, ATP2B4, RPS7, BIVM-ERCC5, NKX6-2, ERCC6, PPID, GRK5, FUT1, OSBP, DOCK5, NODAL,
SV2B, PPEF1, SVIL, BACH1, OLFM4, PID1, TUFM, CNTFR, KRIT1, AADAT, CD6, COG6, PPP2R2D, APH1A, KIFC3, CALB2, PHC1, STAB2, CEP170, USP17L25, HOXD11, APCDD1, TMEM219, GBP5, YWHAH,
SNED1, FKBP2, TLCD3B, CHST2, CKMT2, FGA, ERCC5, GCSH, CCBE1, VPS11, PTPRO, CTU1, MAP4, SERPINA4, RSAD2, NPPA, CLK1, HOXB6, CLCF1, LYPLA1, FAM107B, SIGLEC11, RPL6, APRT, EHD1,
CCR4, SCN9A, P2RY14, CAV3, ADM2, USPL1, ATP6AP2, ARHGAP21, PLSCR1, KIF20B, GABRA6, TRIM13, LIPE, HFE, NOP58, ARHGEF28, GFPT2, SLCO1B3, ZBTB17, RHCE, MACROH2A2, GRK3, FOXE1, IL21R, CTNNA2,
KANK1, FBXO6, PDLIM2, HMGCL, RASAL1, PDE4B, ZFPM2, TOB1, DNAJC2, PLA2G6, IL21, KLK7, RBCK1, BTNL3, CIRBP, ARID5B, EGFLAM, RHBDD1, CHST11, COMP, JAM3, LGI1, GPM6A, H3C1, CCN6,
MPL, SLC39A4, MICALL2, RLIM, ELOVL1, BCCIP, TOMM70, MARK3, SIRPG, MTUS1, ERCC6L, CENPI, PARD6B, CA3, RAB3A, MAGEA2, DEDD, P2RY1, UBAP2, TNFSF8, DLGAP4, PSG5, DCTN1, SLC31A2, LSP1,
MYO18A, H4C3, SYT7, COX5B, HMGB4, HNRNPAB, TRIM23, PAIP2, MADCAM1, MBTPS2, MLXIP, NAB2, ZNF326, NDUFS1, MSX2, ACP1, HAT1, PSMB7, CDCA2, FBXO42, CPE, WDR24, RYR3, TFEC, UBN1,
B3GAT2, HLA-DQA1, QSOX1, MXD4, IRX6, CHD1L, CACNA1I, UQCRFS1, GAGE1, THRA, RHOT2, COL22A1, ADRM1, RPL39, HSPH1, HORMAD1, CHST12, ALDH5A1, FBXL5, PAQR7, PIF1, DIDO1, RAPH1, DAD1, CHN2,
SH3GL1, SLC2A4RG, ARHGAP18, HEYL, ADSL, ADAM22, ERP44, EIF2A, INSRR, LTK, RPS27L, PRPF40B, RPS4X, FBP2, CERS5, ATP6V0A2, AGBL4, CDC14A, GALR1, POLRMT, CCNB3, LTBP4

Gene list: Glioblastoma
